# hernia

Organism: Homo sapiens
Source: Harmonizome dataset GeneRIF Biological Term Annotations
Set type: biological term
Association: gene-biological term associations from literature-supported statements describing functions of genes
Measurement: association by literature curation

Genes (37):
ACE AGT APOA1 APOA2 APOB APOC2 APOC3 APOE AR COL3A1 DISP1 EFNB1 EGF GATA4 GATA6 HGF HLX MEF2A MMP1 MMP2 MMP9 MTOR NOS2 NPPB PDGFRA
SAA4 SHH SIRT1 STRA6 TBX1 TBX2 TBX3 TIMP1 TIMP2 USP26 ZEB1 ZFPM2
